# intracellular receptor signaling pathway

Organism: Nakaseomyces glabratus CBS 138
Source: Gene Ontology annotations
Aspect: biological process
Evidence codes: IMP mutant phenotype

The series of molecular signals initiated by a ligand binding to a receptor located within a cell.

Genes annotated directly (1):
- PDR1 (drug-responsive transcription factor PDR1): acts upstream of or within, IMP PMID:18385733

Identifier: GO:0030522
Synonyms: intracellular receptor mediated signaling pathway; intracellular receptor-mediated signaling pathway; intracellular receptor-mediated signalling pathway
Parent terms: is a intracellular signal transduction
